Organism: Homo sapiens
Source: DGIdb

Targets (10):
- OPRK1 (opioid receptor kappa 1): agonist, inhibitor; ChEMBL, GuideToPharmacology, TEND, TdgClinicalTrial
- OPRM1 (opioid receptor mu 1): agonist; ChEMBL, GuideToPharmacology, TEND, TdgClinicalTrial
- OPRD1 (opioid receptor delta 1): TdgClinicalTrial
- OPN4 (opsin 4): TTD
- ADAMTSL2 (ADAMTS like 2): PharmGKB
- CYP3A5 (cytochrome P450 family 3 subfamily A member 5): PharmGKB
- SLC6A3 (solute carrier family 6 member 3): PharmGKB
- SLC6A4 (solute carrier family 6 member 4): PharmGKB
- ARRB2 (arrestin beta 2): PharmGKB
- AR (androgen receptor): DTC

Compound: BUPRENORPHINE
